# Tfap2e (transcription factor AP-2, epsilon)

Organism: Mus musculus
Source: DoRothEA, low-confidence levels D and E
Confidence scale: A (highest, curated) to E (lowest, predicted from motifs or co-expression)

Confidence E, positive mode of regulation (287):
1700102P08Rik 9930012K11Rik Aars2 Abcd4 Acap1 Acap3 Adam11 Adgrb1 Ager Akap8l Akna Akt2 Alox12 Amt Ankle1 Ankmy1 Ankrd10 Ankrd13b Ankrd13d Ankrd23 Anks3 Ankzf1 Ap1g2 Arap3 Arglu1
Arhgef1 Armh1 Asic3 Asprv1 Atg16l2 Atxn7l2 Azin2 Bbs5 Bglap Bglap2 Bglap3 Bnipl Bpnt2 Brf1 Brsk1 Cacnb1 Camkk1 Caskin1 Casp1 Ccdc120 Ccdc159 Ccdc28b Ccdc88b Ccnl2 Cd244a
Cd247 Cdca3 Cdk5rap3 Cdk9 Cenpt Cep95 Cers4 Cldn15 Clec2d Clec2e Clec2g Clec2h Clec2i Clk1 Clk3 Cog7 Cops7b Cpt1b Crygs Csad Cxxc1 Cyhr1 Dcst2 Dcun1d2 Ddb2
Ddx56 Def6 Dffb Dgka Dhrs1 Dip2a Dnhd1 Donson Dph7 Dpp7 Drc3 Drd4 Duox1 Dxo Echdc2 Efhc1 Egfl8 Endov Ephb3 Evl Fam193b Fam229a Fbxo24 Fcho1 Fchsd1
Fgf17 Gabbr1 Gdpd3 Gga1 Gga2 Glud1 Gnb3 Gpc2 Gpr35 Gps2 Gripap1 Grk2 Gstm7 Guca1b Haghl Haus8 Hdac10 Hdac3 Hpx Hsd17b1 Hsf4 Ift172 Ift20 Ikbkb Il11ra1
Il11ra2 Inpp5e Irf3 Isyna1 Itga2b Itgb1 Itih4 Kat2a Kcnk7 Kctd13 Kdm2b Khdc4 Kifc2 Klc1 Krtcap3 Leap2 Lemd2 Limd2 Lime1 Lpar2 Lrrc45 Luc7l Luc7l3 Ly6g5c Mapk13
Mapk8ip3 Max Mef2b Men1 Mib2 Mknk1 Mllt6 Mmut Mnmip1 Mov10 Mrnip Mroh6 Mrpl38 Msantd1 Msantd2 Mss51 Muc20 Myh3 Myo15a Myo15b Mzf1 Neil1 Ninl Nisch Nlrp1a
Nlrp1b Npc1l1 Npepl1 Nprl2 Ntn5 Ovgp1 P2rx7 P3h1 Pagr1a Pagr1b Paqr7 Pard6g Pbx4 Pcnx2 Pik3cd Pip5kl1 Pla2g4b Plcg1 Pld2 Plekhg5 Plxdc1 Pogz Polr2f Pomt1 Pou6f1
Ppm1m Prkrip1 Proca1 Prpf39 Prr14 Prrt2 Prss53 Ptch2 Ptk6 Ptov1 Rad9a Rassf1 Rbm5 Rdh1 Rdh16 Rdh16f1 Rdh16f2 Rdh19 Rdh7 Rdh9 Rec8 Rem2 Rgs12 Rhbdl1 Rnf166
Rsad1 Safb Saxo4 Sdhb Sec31b Septin1 Sfi1 Sgk2 Sgsm3 Sh3glb2 Shfl Sin3b Sirt7 Slc6a1 Slc9a5 Smo Smtnl1 Snrnp70 Srcin1 Srsf5 Stard3 Stk38 Strada Strc Stx16
Sult5a1 Syngr1 Sytl1 Taz Tbkbp1 Tbx19 Tbx21 Tcea2 Thoc1 Tial1 Tjap1 Tmc8 Tmem134 Tmem240 Tmem63b Tmprss6 Tnfrsf25 Tnk2 Traf3ip3 Ttll3 Tvp23a Tyk2 Ubap1l Uckl1 Ucn
Unc13d Unk Usp20 Wbp1 Wdr59 Xrcc3 Xylt2 Zap70 Zfand2b Zfp251 Zfp692 Zmynd10
